Organism: Candida albicans SC5314
Source: Gene Ontology annotations
Aspect: molecular function
Evidence codes: IBA biological aspect of ancestor; NAS non-traceable author statement

Genes annotated directly (4):
- DAL5 (allantoate permease): enables, NAS PMID:14617156; IBA
- DAL52 (Dal52p): enables, IBA
- DAL8 (Dal8p): enables, IBA
- DAL9 (Dal9p): enables, IBA

GO term: allantoate transmembrane transporter activity
Enables the transfer of allantoate from one side of a membrane to the other. Allantoate is the end product of purine metabolism in mammals and some fish, formed form allantoin. It is widely distributed in plants as an important source of stored nitrogen.
Identifier: GO:0015124
Parent terms: is a monocarboxylic acid transmembrane transporter activity
